Compound: CYM 9484
Species: Homo sapiens
Database: Probes & Drugs

Targets (6):
- ADRB2 (adrenoceptor beta 2): biochemical pActivity 5.28
- ADRB3 (adrenoceptor beta 3): biochemical pActivity 5.46
- GPR65 (G protein-coupled receptor 65): cellular pActivity 5.24
- NPY2R (neuropeptide Y receptor Y2): biochemical pActivity 7.72
- TMEM97 (transmembrane protein 97): biochemical pActivity 6.62
- TSPO (translocator protein): biochemical pActivity 6.01
